Organism: Caenorhabditis elegans
Source: WormEnrichr library GO Biological Process AutoRIF Predicted zscore
Set type: genes predicted for the term from their co-expression with genes already linked to it

Genes (200):
Y119C1A.1, sin-3, gon-14, mut-7, sna-2, dna-2, mei-1, ccep-97, nse-1, spr-5, clsp-1, hcp-4, nfx-1, sgo-1, msh-5, pola-1, C16C8.12, trul-1, smgl-2, K04G7.1, rga-3, pqn-59, secs-1, ani-1, gld-3,
duo-1, F26G1.1, ubr-5, C06A5.3, C08F8.3, cpsf-4, sup-17, C49F5.6, tim-1, spat-1, ulp-2, psf-3, klp-19, plk-1, W03C9.2, Y59E9AL.36, bmk-1, smc-4, hrpk-2, hpr-9, mip-2, hcp-2, nrde-1, hsr-9, Y50D4A.1,
Y37E11AL.3, Y48G10A.2, F59E12.9, eri-1, athp-1, fcd-2, ssup-72, rtel-1, W05F2.6, heri-1, knl-2, mip-1, rad-50, fbxa-206, ced-9, scc-1, asps-1, brc-1, exo-1, H04D03.2, citk-2, lex-1, orc-4, drsh-1, T11G6.5,
gls-1, set-24, mes-4, eri-9, chk-1, wago-1, thoc-2, efl-1, icp-1, F55A11.4, B0001.2, hcp-1, tdpt-1, lin-54, rbbp-5, snpc-4, jhdm-1, pold-1, rfc-1, ztf-8, set-21, pcmd-1, D2030.8, ZK809.5, rcor-1,
ekl-4, syp-5, T26A5.2, F46B6.5, set-14, gcc-2, evl-18, rmh-1, Y50D4C.6, aap-1, brf-1, rsa-2, bath-30, nyn-2, wdr-20, isw-1, nmy-2, C50B6.3, ctnb-1, dog-1, F19F10.11, unc-61, dom-3, gon-4, sun-1,
smc-6, wee-1.3, glp-1, T24D1.2, cec-10, daf-18, ztf-18, set-5, aspm-1, bltp-2, dnsn-1, rod-1, cdt-2, mog-7, F57C9.4, cep-1, athp-2, leo-1, spdl-1, C30G12.6, knl-3, fsn-1, apc-1, rpap-2, cyk-4,
usp-46, tag-65, him-1, usp-48, gei-6, dscc-1, mrg-1, rfc-3, nefr-1, rad-51, msh-6, ztf-1, R119.1, mcm-10, pole-1, suds-3, sas-6, gldr-2, F26A1.1, orc-1, ced-4, gei-14, dcr-1, smc-5, mre-11,
snpc-1.2, supr-1, tcab-1, lotr-1, C50F2.2, ctf-4, rrf-3, C28A5.1, mbtr-1, zen-4, swsn-7, unc-59, cfp-1, polq-1, C08H9.16, pig-1, xpc-1, hmg-20, let-418, fem-3, scc-3, npp-10, hcp-6, mig-5, F12A10.8

Gene set: regulation of DNA recombination (GO:0000018)
